Transcription factor: GCN5 (histone acetyltransferase GCN5)
Species: Saccharomyces cerevisiae
Database: TFLink, small- and large-scale evidence

Targets (888):
POX1, NKP1, HRI1, RPS27B, ERG1, RPL24B, ARO3, CUE4, MDV1, SSA3, TY1A-NL2, ADA2, MTH1, RPL17B, PNC1, RPS10A, MOT3, PUN1, FES1, MAM3, RPL21A, EFT1, RPS14A, CYC1, TY2B-OR1,
SNO4, HSP33, SFK1, SLA1, NCE103, KAP95, CTK2, GPD1, YTM1, ANP1, PEX2, QCR7, TCB1, ADE3, ATG11, ECM30, FOX2, POG1, BDF1, GID8, YAT1, RCF2, CRC1, FAS1, AQY1,
RIO1, GNP1, ASF2, AMD1, IMD2, IZH4, OPI3, RPL29, RPL32, TOS4, AHP1, MRS3, TY2B-GR2, SPO73, MET28, GUT2, DFR1, CUR1, SUR1, BNA2, SGA1, RPL9B, KNH1, ARA2, FDH1,
ADH6, ACH1, TEF1, INO2, SND1, RPL9A, UPS2, THI7, COX20, PDR15, ENT2, ADH1, MIG1, TY1A-PR3, RPS18B, YAP1, PUG1, RRI2, SNA2, SWI1, PRY3, VPS73, RPS29A, RAD54, PGK1,
RME1, CCW22, RPS24B, BSC5, PRE7, LEU4, VMA5, ORM2, NYV1, HOF1, YAP6, SOP4, SAM1, CUS1, MRM1, VPS55, HXT1, HMX1, SPT8, CLB1, IES6, SFP1, RLM1, MCM1, FKH2,
PEX27, PCL5, RPL27A, RPS6B, IRC2, UBP15, BRP1, DCD1, MRM2, NDL1, CGR1, PCL10, PXR1, RGI2, TY1B-ML2, BUD20, HAP4, LSB6, IDH2, PHD1, ASK1, HMS1, GAT1, FRS2, RPL17A,
MPC3, MLS1, REC8, RPL31B, SFC1, ATR1, UGA3, ATG27, UGP1, IDP2, SUT2, LDB7, RPS25B, CYB2, NRT1, FLC2, RPL2B, FMP23, CRS5, DUF1, SWC3, RPA14, PLB1, HHY1, COX4,
TY1A-DR4, HXK1, RPS16A, MDH2, TMC1, ALG14, FCY2, UBA2, RPL12A, PIC2, COR1, UBC4, BAP2, KAR2, BMH1, SLM4, GRE2, DCP2, DAP1, FSF1, MNN4, YEF1, LSM5, CIS1, BET5,
ILV2, CEM1, RPL41B, HCH1, PYC1, GDB1, ACC1, OLE1, HAA1, PUT4, ILV3, DDR48, SPO77, SIT4, UBI4, HXT7, TOG1, PRB1, TPO1, RPL18A, SDH3, RIM4, NUP2, NMA1, HEM1,
ARN1, MIT1, GAL10, YME2, GPD2, RPL42A, ISW2, CIT1, CMR3, RTK1, ENV9, MAL33, PHM8, RAS1, MDH1, RPL11A, ADP1, NAT3, SPI1, ENA1, COX26, NCA3, PFK2, BOR1, CHC1,
GLN1, PBI2, PRE2, RGS2, ZEO1, LYS14, ECM33, RSM7, ERG5, MET30, TYE7, TIP41, IRA2, TY1B-PR3, RPS1B, HSH49, HSP42, TDA3, RPS20, NCE102, PCT1, JEN1, AGP1, RPS8A, IMA5,
CPR1, LYS1, ENT5, TY2A-GR2, TY1B-MR1, SSA4, RPL16B, AIM46, HSP12, TY1B-DR5, YGK1, SRC1, SED1, RPS19A, SAC7, CYR1, ENO1, RPL16A, IDH1, ERG6, RPS13, MBF1, ERG28, CIN5, ECM4,
EXG1, RPL35A, YAH1, CCW12, MEP1, ADH2, TY1A-MR1, YML6, ISU1, ALD4, IMA2, TAM41, ERG3, PET9, RSB1, LST8, STP4, PIL1, DIP5, HXT11, SCW10, ATG23, CTH1, RPS14B, CUP9,
RDH54, KTI11, YGP1, RPS17B, CLN1, CAR2, CDC6, CYS4, PCK1, YAP1801, HXT8, GLY1, YOX1, CTR2, ATO3, YOR1, MET13, SOK2, ERG4, SPO19, EHT1, MAL32, RAS2, PSP1, GLG2,
SPT7, RPS23A, ARG3, GTT2, PMP1, TY1B-OR, CAR1, CYC3, RPS23B, PMP3, UTH1, MDJ1, CBF2, HSP82, EGD1, KNS1, ZTA1, SDH1, FRT1, RGL1, ISC1, GIC2, PET100, SUE1, AST2,
DIA3, TY1B-OL, HSP78, SLS1, ENP2, HXT5, UTR5, ERS1, RPL42B, HOC1, SSP1, RPS18A, MUP1, RPS11B, NUP120, RPL15A, SPG4, RPL30, RPS24A, IRC15, PHO91, SIM1, SNQ2, TY1A-ML2, CMC4,
ATP2, SWH1, FKS1, TDA1, TEM1, TAD2, CWP2, HAL1, TY1A-OR, GDH1, CSR2, IZH1, TPI1, ECM12, VOA1, PPN1, PAC1, TKL2, ASK10, PSA1, MRH4, GAP1, RPL40B, RHO5, ILS1,
RPL41A, GND1, HAP1, ICY1, RPL1B, RRT5, RPS4B, DSE2, RPL14A, PDS5, YAR1, TAL1, ROX3, VHS1, GAL1, TIP1, MIX17, ACT1, THI4, GAL2, GTO1, SPO24, RPN4, CTT1, RTS3,
STE4, ESBP6, RRN11, SBP1, RSF2, ANB1, RPL37A, TY1B-DR4, RPF1, SSP120, FLR1, MHP1, NPA3, RRT15, RPI1, TY1A-ML1, NET1, SUC2, PRY1, GCY1, DAS1, BUD31, SSA1, YMR1, BBP1,
RPL2A, HHF1, ZPR1, DAK2, LSM6, YCT1, PMP2, GIP2, TY1A-OL, ATO2, AHA1, HAP2, RPS21B, UFO1, RPL8A, NRG1, CAF40, PDR1, CIN1, TAH11, CDC34, MLP1, PAF1, MOG1, RPS26A,
OYE2, ASF1, SDH6, PUF2, HRK1, AAD16, GUT1, YRO2, LGE1, RPS19B, SYG1, ERG25, ROX1, RPS8B, REH1, RSM10, RPL43B, BAT2, FBP1, RPS7B, PAR32, TVP15, YHP1, ATG1, BOP3,
FTR1, AQY2, RPL21B, AFG3, GSC2, IME1, STL1, YVC1, GIP3, ATG33, ERR1, ENO2, PTR2, GDH2, RPS11A, OM14, IRC13, IPT1, MET6, HHT1, MSO1, GPH1, NOP12, YCP4, VPS53,
RPL40A, ATG39, YAP1802, URH1, ARB1, SRF1, ATG41, BUR6, ERO1, YHK8, OM45, DOT6, ZWF1, ADR1, MOD5, YRF1-6, RPS3, XBP1, GIS1, MTC7, HSP104, PCL1, LSM7, KCC4, DLD3,
PKH2, GAT2, RNP1, LYS9, TY1B-ML1, PPS1, RPL24A, RPS1A, MET4, DUS3, MRK1, AQY3, YNG1, PLB3, CDA2, MSN2, PSF1, IMD3, RPA34, TFS1, FBA1, SKM1, AVT3, HEF3, IGD1,
HOG1, ARO10, GAC1, CDC19, ARO9, ACS2, ISA1, ERG11, PHM7, GCN4, TY2A-OR1, GPM1, CPA1, RPL43A, MGA1, DUR3, YHB1, LCB3, ICS2, PMA2, SSA2, NDJ1, FCF1, RNR4, RPL10,
CSI2, HAS1, APL4, MAL31, PRM4, RPS5, VPS71, SDS23, CDC55, ADI1, PIR1, NAF1, TMA108, FAA1, RPM2, RNR2, FUI1, EDC2, RBA50, IES5, FDH2, RPC82, DLD1, SFG1, RPL36B,
AIM26, STI1, SRL1, BUD22, GLT1, CIT2, PUT1, PTP3, ACS1, PDR16, SSU1, KTI12, RPS15, BTN2, HSC82, LYS21, HXT6, FMP45, CLN2, CIS3, RKI1, GPC1, SAH1, ALD5, ADY2,
BIO5, APJ1, SSH1, PDR12, WTM1, PIR3, NBL1, COX5A, QCR9, SEC39, RPS0A, VHR1, AGX1, YHM2, SEH1, MCM3, PST2, RPL34B, LEU2, SUL1, DIF1, UBX6, ATP14, ECL1, RPL13A,
RIP1, MGM1, PDC1, RPP2A, BIO3, USV1, HYP2, RPL15B, RPS26B, TLD1, HSP26, TY1A-DR5, PKH1, FMP48, TDH1, YAP5, FAA4, BIO2, PCL2, RPS16B, MNL1, ADO1, ASN1, MSB2, DUR1,
VPS36, EFM1, BUD7, HTZ1, TPO4, HNT1, SUT1, RGA2, RPS6A, RPS22A, MFM1, CAT2, LEU5, COX7, ADE16, POR1, CHS7, GYP6, RPL34A, RPN2, RPP1B, SMT3, SIS1, LPX1, TNA1,
VHR2, GIR2, LEE1, PGA2, PEA2, HOR7, SPL2, ERR3, DSF2, MLP2, PCM1, HXT3, OPT1, ILV5, TMA10, RPL33B, ADH3, RTA1, TY1B-NL2, DDR2, MCH5, TSL1, RRG1, RIM2, ELO1,
SPO20, PDR3, SOD1, FUM1, RAD16, ISF1, TIM23, NDE1, RPL6A, AMN1, EIS1, TDH3, HIS1, UTP6, PDR5, CHO2, CDC5, SSE1, TOS8, NTC20, MTL1, BMT6, SEC31, RRN6, SNA4,
PRR2, MUD1, COA6, KEL3, HXT2, DIC1, FLC1, RPS17A, IXR1, QCR10, PEX25, GPX1, GIS3, PUF6, MRPL15, DED1, COS111, TRM13, JHD2, IRC16, SSC1, NOC4, RAD2, INH1, SOD2,
CIT3, CUE5, SOH1, MDY2, RHO3, INP52, ALD6, CYT2, STR3, INO1, RTC3, MSN4, CCT6, CYC8, FMP25, SCT1, ARG80, RPS9B, CYT1, TPO2, HSP150, CLN3, HSP31, TEC1, GSH1,
MYO2, FKS3, EFB1, KRE6, GPP1, MIR1, PST1, HMG1, MRH1, ALT2, ARG1, RPL28, PUB1, ACO1, SNF11, CPA2, OYE3, MPC2, LYS2, GTT3, TGL5, RPL13B, ECM13, HSP60, QCR6,
TKL1, RPL20B, LCB5, NAG1, LYS20, IZH3, PMD1, PHO81, RPL39, HPF1, ICL1, RPL19B, MCH4
